oocyte/zygote/embryo maturation arrest 19
Rattus norvegicus, Rat Genome Database disease ontology annotations

An oocyte/zygote/embryo maturation arrest that is characterized by female infertility due to oocyte maturation arrest and early embryonic arrest. Oocyte arrest at the germinal vesicle stage has been observed and that has material basis in homozygous or compound heterozygous mutation in the NLRP5 gene on chromosome 19q13.43.

Identifier: DOID:0061321
Synonyms: NLRP5-related condition; OZEMA19
Parent terms: is a autosomal recessive disease; is a oocyte/zygote/embryo maturation arrest; is a Female Infertility
Evidence codes: ISO sequence orthology

Genes annotated directly (1):
- Nlrp5 (NLR family, pyrin domain containing 5): ISO from OMIM; ISO from ClinVar PMID:25741868
